microRNA set: response to unfolded protein (GO:0006986)
Species: Homo sapiens
Database: miEAA, GO Annotations indirect mature

microRNAs (710):
hsa-let-7a-5p, hsa-let-7b-5p, hsa-let-7c-5p, hsa-let-7d-5p, hsa-let-7e-5p, hsa-let-7f-5p, hsa-let-7g-5p, hsa-let-7i-5p, hsa-miR-1-3p, hsa-miR-100-3p, hsa-miR-101-3p, hsa-miR-103a-3p, hsa-miR-105-5p, hsa-miR-106a-3p, hsa-miR-106a-5p, hsa-miR-106b-5p, hsa-miR-107, hsa-miR-10a-5p, hsa-miR-1178-3p, hsa-miR-1180-5p, hsa-miR-1183, hsa-miR-1185-5p, hsa-miR-1193, hsa-miR-1200, hsa-miR-1202,
hsa-miR-1206, hsa-miR-1207-3p, hsa-miR-1208, hsa-miR-122-5p, hsa-miR-1224-3p, hsa-miR-1224-5p, hsa-miR-1226-3p, hsa-miR-122b-5p, hsa-miR-1233-5p, hsa-miR-1234-3p, hsa-miR-1238-3p, hsa-miR-1238-5p, hsa-miR-124-3p, hsa-miR-1244, hsa-miR-1247-3p, hsa-miR-1255a, hsa-miR-1255b-5p, hsa-miR-125a-3p, hsa-miR-125b-2-3p, hsa-miR-125b-5p, hsa-miR-1262, hsa-miR-1267, hsa-miR-1271-5p, hsa-miR-1277-5p, hsa-miR-1278,
hsa-miR-1283, hsa-miR-1284, hsa-miR-1285-3p, hsa-miR-1288-5p, hsa-miR-1289, hsa-miR-129-1-3p, hsa-miR-129-2-3p, hsa-miR-1292-3p, hsa-miR-1297, hsa-miR-1302, hsa-miR-1304-5p, hsa-miR-1306-3p, hsa-miR-130a-3p, hsa-miR-130b-3p, hsa-miR-130b-5p, hsa-miR-1323, hsa-miR-133a-3p, hsa-miR-133b, hsa-miR-134-5p, hsa-miR-1343-5p, hsa-miR-135a-3p, hsa-miR-135b-3p, hsa-miR-136-3p, hsa-miR-138-5p, hsa-miR-139-5p,
hsa-miR-141-3p, hsa-miR-141-5p, hsa-miR-142-3p, hsa-miR-142-5p, hsa-miR-143-5p, hsa-miR-146a-5p, hsa-miR-148a-3p, hsa-miR-148b-3p, hsa-miR-149-5p, hsa-miR-150-5p, hsa-miR-151a-5p, hsa-miR-152-3p, hsa-miR-152-5p, hsa-miR-155-3p, hsa-miR-155-5p, hsa-miR-15a-5p, hsa-miR-15b-3p, hsa-miR-15b-5p, hsa-miR-16-5p, hsa-miR-17-3p, hsa-miR-17-5p, hsa-miR-181d-5p, hsa-miR-182-3p, hsa-miR-182-5p, hsa-miR-1825,
hsa-miR-1827, hsa-miR-183-3p, hsa-miR-183-5p, hsa-miR-185-3p, hsa-miR-185-5p, hsa-miR-186-3p, hsa-miR-186-5p, hsa-miR-187-5p, hsa-miR-18a-3p, hsa-miR-1909-3p, hsa-miR-1910-3p, hsa-miR-1910-5p, hsa-miR-1913, hsa-miR-1914-5p, hsa-miR-192-5p, hsa-miR-193b-3p, hsa-miR-194-3p, hsa-miR-195-5p, hsa-miR-196a-3p, hsa-miR-196a-5p, hsa-miR-196b-5p, hsa-miR-197-3p, hsa-miR-1976, hsa-miR-199a-5p, hsa-miR-199b-5p,
hsa-miR-19b-3p, hsa-miR-200a-3p, hsa-miR-200b-3p, hsa-miR-200c-3p, hsa-miR-200c-5p, hsa-miR-203b-3p, hsa-miR-204-5p, hsa-miR-205-5p, hsa-miR-20a-5p, hsa-miR-20b-5p, hsa-miR-21-5p, hsa-miR-211-5p, hsa-miR-2110, hsa-miR-2115-3p, hsa-miR-212-5p, hsa-miR-214-3p, hsa-miR-214-5p, hsa-miR-215-3p, hsa-miR-215-5p, hsa-miR-216b-3p, hsa-miR-217-5p, hsa-miR-218-2-3p, hsa-miR-219a-1-3p, hsa-miR-219a-2-3p, hsa-miR-221-3p,
hsa-miR-222-3p, hsa-miR-223-5p, hsa-miR-224-3p, hsa-miR-224-5p, hsa-miR-2355-5p, hsa-miR-23a-3p, hsa-miR-2467-3p, hsa-miR-25-3p, hsa-miR-26a-5p, hsa-miR-26b-5p, hsa-miR-27a-3p, hsa-miR-27b-3p, hsa-miR-27b-5p, hsa-miR-296-3p, hsa-miR-29a-3p, hsa-miR-29b-3p, hsa-miR-29c-3p, hsa-miR-301a-3p, hsa-miR-301b-3p, hsa-miR-302a-3p, hsa-miR-302b-3p, hsa-miR-302b-5p, hsa-miR-302c-3p, hsa-miR-302c-5p, hsa-miR-302d-3p,
hsa-miR-302d-5p, hsa-miR-302e, hsa-miR-3064-3p, hsa-miR-3064-5p, hsa-miR-3074-3p, hsa-miR-30a-3p, hsa-miR-30a-5p, hsa-miR-30c-5p, hsa-miR-30d-3p, hsa-miR-30e-3p, hsa-miR-30e-5p, hsa-miR-31-3p, hsa-miR-3117-5p, hsa-miR-3118, hsa-miR-3121-5p, hsa-miR-3125, hsa-miR-3127-3p, hsa-miR-3133, hsa-miR-3135b, hsa-miR-3136-5p, hsa-miR-3140-5p, hsa-miR-3144-5p, hsa-miR-3145-5p, hsa-miR-3159, hsa-miR-3162-3p,
hsa-miR-3167, hsa-miR-3174, hsa-miR-3185, hsa-miR-3187-5p, hsa-miR-3191-3p, hsa-miR-3194-3p, hsa-miR-3198, hsa-miR-32-3p, hsa-miR-32-5p, hsa-miR-3202, hsa-miR-320a-3p, hsa-miR-320b, hsa-miR-320c, hsa-miR-320d, hsa-miR-324-3p, hsa-miR-324-5p, hsa-miR-329-3p, hsa-miR-331-3p, hsa-miR-335-3p, hsa-miR-335-5p, hsa-miR-338-3p, hsa-miR-338-5p, hsa-miR-33a-3p, hsa-miR-33a-5p, hsa-miR-340-5p,
hsa-miR-34a-5p, hsa-miR-34c-5p, hsa-miR-3529-3p, hsa-miR-3605-5p, hsa-miR-3609, hsa-miR-361-3p, hsa-miR-361-5p, hsa-miR-3612, hsa-miR-3613-3p, hsa-miR-3614-3p, hsa-miR-3617-3p, hsa-miR-3619-5p, hsa-miR-362-3p, hsa-miR-362-5p, hsa-miR-3622a-3p, hsa-miR-3622b-3p, hsa-miR-363-3p, hsa-miR-3646, hsa-miR-3652, hsa-miR-3658, hsa-miR-365a-3p, hsa-miR-365b-3p, hsa-miR-3664-3p, hsa-miR-3664-5p, hsa-miR-3666,
hsa-miR-3667-3p, hsa-miR-367-3p, hsa-miR-367-5p, hsa-miR-3671, hsa-miR-3674, hsa-miR-3675-5p, hsa-miR-3679-5p, hsa-miR-3688-3p, hsa-miR-3692-3p, hsa-miR-370-3p, hsa-miR-370-5p, hsa-miR-3714, hsa-miR-371a-5p, hsa-miR-371b-5p, hsa-miR-372-3p, hsa-miR-372-5p, hsa-miR-373-3p, hsa-miR-373-5p, hsa-miR-374a-3p, hsa-miR-375-3p, hsa-miR-377-5p, hsa-miR-378a-3p, hsa-miR-378a-5p, hsa-miR-3908, hsa-miR-3915,
hsa-miR-3916, hsa-miR-3927-3p, hsa-miR-3928-5p, hsa-miR-3929, hsa-miR-3934-5p, hsa-miR-3943, hsa-miR-3972, hsa-miR-3973, hsa-miR-3976, hsa-miR-421, hsa-miR-424-5p, hsa-miR-425-5p, hsa-miR-4257, hsa-miR-4269, hsa-miR-4271, hsa-miR-4272, hsa-miR-4282, hsa-miR-4283, hsa-miR-4286, hsa-miR-429, hsa-miR-4294, hsa-miR-4295, hsa-miR-4298, hsa-miR-4299, hsa-miR-4300,
hsa-miR-4307, hsa-miR-4309, hsa-miR-431-5p, hsa-miR-4310, hsa-miR-4312, hsa-miR-4317, hsa-miR-4330, hsa-miR-4423-5p, hsa-miR-4424, hsa-miR-4429, hsa-miR-4430, hsa-miR-4433a-3p, hsa-miR-4436b-5p, hsa-miR-4438, hsa-miR-4439, hsa-miR-4446-3p, hsa-miR-4446-5p, hsa-miR-4451, hsa-miR-4458, hsa-miR-4463, hsa-miR-4465, hsa-miR-4478, hsa-miR-448, hsa-miR-4489, hsa-miR-4492,
hsa-miR-4498, hsa-miR-4500, hsa-miR-4503, hsa-miR-4513, hsa-miR-4514, hsa-miR-4517, hsa-miR-4524a-3p, hsa-miR-4524a-5p, hsa-miR-4524b-5p, hsa-miR-4530, hsa-miR-4533, hsa-miR-4534, hsa-miR-4537, hsa-miR-454-3p, hsa-miR-455-3p, hsa-miR-4640-5p, hsa-miR-4641, hsa-miR-4645-3p, hsa-miR-4648, hsa-miR-4652-5p, hsa-miR-4666a-5p, hsa-miR-4667-3p, hsa-miR-4677-3p, hsa-miR-4679, hsa-miR-4680-5p,
hsa-miR-4682, hsa-miR-4688, hsa-miR-4689, hsa-miR-4691-5p, hsa-miR-4692, hsa-miR-4694-3p, hsa-miR-4695-3p, hsa-miR-4701-3p, hsa-miR-4703-3p, hsa-miR-4707-3p, hsa-miR-4710, hsa-miR-4716-3p, hsa-miR-4716-5p, hsa-miR-4721, hsa-miR-4723-5p, hsa-miR-4724-5p, hsa-miR-4725-3p, hsa-miR-4726-3p, hsa-miR-4726-5p, hsa-miR-4729, hsa-miR-4731-3p, hsa-miR-4731-5p, hsa-miR-4732-5p, hsa-miR-4742-5p, hsa-miR-4743-5p,
hsa-miR-4750-3p, hsa-miR-4753-3p, hsa-miR-4755-5p, hsa-miR-4757-5p, hsa-miR-4758-3p, hsa-miR-4763-5p, hsa-miR-4768-3p, hsa-miR-4781-3p, hsa-miR-4794, hsa-miR-4795-3p, hsa-miR-4796-3p, hsa-miR-4797-5p, hsa-miR-4801, hsa-miR-4802-3p, hsa-miR-484, hsa-miR-485-5p, hsa-miR-493-3p, hsa-miR-495-3p, hsa-miR-496, hsa-miR-497-3p, hsa-miR-497-5p, hsa-miR-498-5p, hsa-miR-499b-5p, hsa-miR-5001-3p, hsa-miR-5001-5p,
hsa-miR-5002-5p, hsa-miR-5003-3p, hsa-miR-5003-5p, hsa-miR-5006-3p, hsa-miR-5006-5p, hsa-miR-500a-3p, hsa-miR-500b-3p, hsa-miR-500b-5p, hsa-miR-501-5p, hsa-miR-503-5p, hsa-miR-504-3p, hsa-miR-505-5p, hsa-miR-508-5p, hsa-miR-5088-3p, hsa-miR-5089-3p, hsa-miR-5089-5p, hsa-miR-5093, hsa-miR-510-5p, hsa-miR-5100, hsa-miR-512-3p, hsa-miR-515-5p, hsa-miR-516a-3p, hsa-miR-516b-3p, hsa-miR-5189-5p, hsa-miR-5193,
hsa-miR-5197-3p, hsa-miR-519a-3p, hsa-miR-519b-3p, hsa-miR-519c-3p, hsa-miR-519d-3p, hsa-miR-519d-5p, hsa-miR-519e-5p, hsa-miR-520a-3p, hsa-miR-520b-3p, hsa-miR-520c-3p, hsa-miR-520d-3p, hsa-miR-520e-3p, hsa-miR-520g-3p, hsa-miR-520h, hsa-miR-522-3p, hsa-miR-526b-3p, hsa-miR-539-5p, hsa-miR-544b, hsa-miR-548a-3p, hsa-miR-548a-5p, hsa-miR-548ab, hsa-miR-548ad-5p, hsa-miR-548ae-5p, hsa-miR-548ah-5p, hsa-miR-548ak,
hsa-miR-548am-5p, hsa-miR-548ap-5p, hsa-miR-548aq-5p, hsa-miR-548ar-3p, hsa-miR-548ar-5p, hsa-miR-548as-3p, hsa-miR-548as-5p, hsa-miR-548au-5p, hsa-miR-548av-5p, hsa-miR-548ay-5p, hsa-miR-548az-3p, hsa-miR-548az-5p, hsa-miR-548b-5p, hsa-miR-548bb-5p, hsa-miR-548c-5p, hsa-miR-548d-5p, hsa-miR-548e-3p, hsa-miR-548f-3p, hsa-miR-548h-5p, hsa-miR-548i, hsa-miR-548j-5p, hsa-miR-548k, hsa-miR-548l, hsa-miR-548n, hsa-miR-548o-5p,
hsa-miR-548p, hsa-miR-548t-5p, hsa-miR-548v, hsa-miR-548w, hsa-miR-548y, hsa-miR-550a-3p, hsa-miR-552-3p, hsa-miR-552-5p, hsa-miR-5571-3p, hsa-miR-5580-5p, hsa-miR-5581-3p, hsa-miR-5582-3p, hsa-miR-5586-3p, hsa-miR-5589-5p, hsa-miR-559, hsa-miR-5590-3p, hsa-miR-5590-5p, hsa-miR-5591-5p, hsa-miR-561-3p, hsa-miR-5680, hsa-miR-5688, hsa-miR-5690, hsa-miR-5691, hsa-miR-5692a, hsa-miR-5692b,
hsa-miR-5692c, hsa-miR-5693, hsa-miR-5695, hsa-miR-5696, hsa-miR-5697, hsa-miR-5698, hsa-miR-5701, hsa-miR-5702, hsa-miR-571, hsa-miR-576-3p, hsa-miR-577, hsa-miR-580-3p, hsa-miR-582-5p, hsa-miR-584-5p, hsa-miR-586, hsa-miR-587, hsa-miR-590-5p, hsa-miR-593-5p, hsa-miR-595, hsa-miR-597-3p, hsa-miR-600, hsa-miR-605-3p, hsa-miR-607, hsa-miR-6072, hsa-miR-6073,
hsa-miR-6074, hsa-miR-6079, hsa-miR-6086, hsa-miR-6090, hsa-miR-612, hsa-miR-615-3p, hsa-miR-616-5p, hsa-miR-619-5p, hsa-miR-623, hsa-miR-625-3p, hsa-miR-626, hsa-miR-627-5p, hsa-miR-633, hsa-miR-634, hsa-miR-642a-3p, hsa-miR-642b-3p, hsa-miR-646, hsa-miR-6499-3p, hsa-miR-650, hsa-miR-6501-5p, hsa-miR-6504-3p, hsa-miR-6504-5p, hsa-miR-6506-5p, hsa-miR-6508-3p, hsa-miR-6509-3p,
hsa-miR-6509-5p, hsa-miR-6510-5p, hsa-miR-6511a-3p, hsa-miR-6511a-5p, hsa-miR-6511b-3p, hsa-miR-6512-3p, hsa-miR-6513-3p, hsa-miR-6514-3p, hsa-miR-6514-5p, hsa-miR-6516-3p, hsa-miR-6516-5p, hsa-miR-656-3p, hsa-miR-658, hsa-miR-661, hsa-miR-664a-5p, hsa-miR-670-3p, hsa-miR-6715a-3p, hsa-miR-6715b-3p, hsa-miR-6715b-5p, hsa-miR-6716-5p, hsa-miR-6720-5p, hsa-miR-6722-3p, hsa-miR-6726-5p, hsa-miR-6734-3p, hsa-miR-6735-3p,
hsa-miR-6736-3p, hsa-miR-6736-5p, hsa-miR-6740-3p, hsa-miR-6741-5p, hsa-miR-6743-5p, hsa-miR-6744-3p, hsa-miR-6747-3p, hsa-miR-6749-3p, hsa-miR-6755-3p, hsa-miR-6756-3p, hsa-miR-6758-3p, hsa-miR-6758-5p, hsa-miR-6760-3p, hsa-miR-6761-5p, hsa-miR-6765-3p, hsa-miR-6765-5p, hsa-miR-6768-5p, hsa-miR-6771-3p, hsa-miR-6773-3p, hsa-miR-6778-3p, hsa-miR-6778-5p, hsa-miR-6780b-5p, hsa-miR-6788-3p, hsa-miR-6790-3p, hsa-miR-6791-3p,
hsa-miR-6792-3p, hsa-miR-6792-5p, hsa-miR-6794-3p, hsa-miR-6794-5p, hsa-miR-6798-3p, hsa-miR-6798-5p, hsa-miR-6801-3p, hsa-miR-6804-5p, hsa-miR-6805-3p, hsa-miR-6806-3p, hsa-miR-6807-3p, hsa-miR-6808-5p, hsa-miR-6810-3p, hsa-miR-6810-5p, hsa-miR-6811-3p, hsa-miR-6817-3p, hsa-miR-6821-3p, hsa-miR-6826-3p, hsa-miR-6827-5p, hsa-miR-6829-3p, hsa-miR-6831-5p, hsa-miR-6832-5p, hsa-miR-6836-3p, hsa-miR-6837-3p, hsa-miR-6838-3p,
hsa-miR-6838-5p, hsa-miR-6846-3p, hsa-miR-6847-5p, hsa-miR-6849-3p, hsa-miR-6853-5p, hsa-miR-6854-5p, hsa-miR-6855-3p, hsa-miR-6856-5p, hsa-miR-6857-3p, hsa-miR-6858-5p, hsa-miR-6859-3p, hsa-miR-6859-5p, hsa-miR-6860, hsa-miR-6868-3p, hsa-miR-6870-5p, hsa-miR-6873-3p, hsa-miR-6873-5p, hsa-miR-6876-3p, hsa-miR-6878-3p, hsa-miR-6879-3p, hsa-miR-6884-5p, hsa-miR-6887-3p, hsa-miR-6889-3p, hsa-miR-6891-3p, hsa-miR-6893-3p,
hsa-miR-6893-5p, hsa-miR-6894-3p, hsa-miR-7-1-3p, hsa-miR-7-2-3p, hsa-miR-7107-5p, hsa-miR-7110-3p, hsa-miR-7111-5p, hsa-miR-7114-3p, hsa-miR-7150, hsa-miR-7151-3p, hsa-miR-7156-3p, hsa-miR-7157-5p, hsa-miR-7158-3p, hsa-miR-7158-5p, hsa-miR-7162-3p, hsa-miR-7162-5p, hsa-miR-744-3p, hsa-miR-744-5p, hsa-miR-759, hsa-miR-760, hsa-miR-761, hsa-miR-762, hsa-miR-764, hsa-miR-766-3p, hsa-miR-767-5p,
hsa-miR-7845-5p, hsa-miR-7846-3p, hsa-miR-7853-5p, hsa-miR-7856-5p, hsa-miR-7973, hsa-miR-7977, hsa-miR-802, hsa-miR-8054, hsa-miR-8081, hsa-miR-8082, hsa-miR-8088, hsa-miR-8485, hsa-miR-876-5p, hsa-miR-877-3p, hsa-miR-877-5p, hsa-miR-888-5p, hsa-miR-889-3p, hsa-miR-892b, hsa-miR-9-3p, hsa-miR-9-5p, hsa-miR-920, hsa-miR-921, hsa-miR-924, hsa-miR-92a-3p, hsa-miR-92b-3p,
hsa-miR-93-3p, hsa-miR-93-5p, hsa-miR-937-5p, hsa-miR-939-3p, hsa-miR-939-5p, hsa-miR-940, hsa-miR-941, hsa-miR-942-5p, hsa-miR-96-5p, hsa-miR-98-5p
